Disease: female breast cancer
Species: Caenorhabditis elegans
Database: Alliance of Genome Resources disease annotations
Description: A breast cancer that develops from breast tissue in females.
Identifier: DOID:0050671
Parent terms: is a breast cancer
Child terms with annotated genes: female breast carcinoma (1)
Evidence codes: IEA electronic annotation

Associated genes (7):
- fnci-1 (FANCI helical domain-containing protein): implicated via orthology, IEA based on FANCI (Hsa)
- kin-4 (non-specific serine/threonine protein kinase): implicated via orthology, IEA based on MAST1 (Hsa)
- chk-2 (Serine/threonine-protein kinase chk-2): implicated via orthology, IEA based on CHEK2 (Hsa)
- rtel-1 (Regulator of telomere elongation helicase 1 homolog): implicated via orthology, IEA based on RTEL1 (Hsa)
- atm-1 (Serine/threonine-protein kinase ATM): implicated via orthology, IEA based on ATM (Hsa)
- polh-1 (DNA polymerase eta): implicated via orthology, IEA based on POLH (Hsa)
- chkr-2 (non-specific serine/threonine protein kinase): implicated via orthology, IEA based on CHEK2 (Hsa)

Further genes annotated to more specific terms (1):
- egl-15 (Myoblast growth factor receptor egl-15;receptor protein-tyrosine kinase)
